Organism: Homo sapiens
Source: GenCC gene-disease validity submissions

Genes (1):
- AARS1 (alanyl-tRNA synthetase 1): limited (autosomal recessive, Ambry Genetics); limited (unknown, Labcorp Genetics (formerly Invitae)) PMID:33909043; moderate (autosomal recessive, PanelApp Australia) PMID:33909043

Disease: trichothiodystrophy 8, nonphotosensitive
Identifier: MONDO:0030517
